Organism: Macaca mulatta
Source: Gene Ontology annotations
Aspect: biological process
Evidence codes: IEA electronic annotation

Genes annotated directly (1):
- FBN2 (fibrillin 2): involved in, IEA

GO term: bone trabecula formation
The process of creating a trabecula in the bone. A trabecula is a tissue element in the form of a small beam, strut or rod.
Identifier: GO:0060346
Synonyms: bone trabeculation; skeletal trabecula formation; skeletal trabeculation
Parent terms: is a trabecula formation; part of skeletal system morphogenesis; part of bone trabecula morphogenesis
